hsa-miR-3612
Homo sapiens, Harmonizome dataset TargetScan Predicted Conserved microRNA Targets

Link: http://www.targetscan.org/cgi-bin/targetscan/vert_70/targetscan.cgi?mirg=hsa-miR-3612
Set type: microRNA
Association: target gene-microRNA associations predicted using conserved miRNA seed sequences
Measurement: association by computational motif search

Genes (365):
MTM1, LTA, RGS7, SIX5, GCLM, MITF, CHD6, B3GALT1, AGPAT4, ZSCAN29, LOC100505478, NONO, SYDE1, LRP6, RNF4, USP51, TRPC3, FAM221B, PDE1B, AOPEP, CD300LG, ATG12, RAB2B, SH3RF2, CUL2,
ING4, LDB1, AXL, GPX3, CREB1, PTPRJ, ERLIN2, EXOG, TRAF4, MAP7D2, EIF4EBP1, NYX, PCDH7, MYBPHL, PIK3C2B, NCOA1, DIPK2B, KLF6, GPR83, GAB2, KCNC4, HCLS1, SLAMF8, LEMD2, DLL4,
KLHL29, GRIN2D, ALX3, DLG4, S100A14, SPHK2, BICRA, PDS5A, PLA2G4E, SCN4A, LTN1, OSBPL7, ATP6V1A, DHDDS, MAPKBP1, TFCP2L1, GPR162, KLHL3, SLC41A1, PIANP, CHRNB2, FCHSD2, NEURL4, USP2, GDAP1,
EMID1, PBX1, DHX15, JOSD1, KPRP, PALM2AKAP2, NAB2, KCNIP1, CCDC120, CHRDL1, CSDC2, FHIP2A, SMG1, TRIOBP, MTA2, AHCYL2, MBD6, FGD1, GMFB, TMEM266, YIPF6, AQP2, PLEC, RNF144B, GOLGA7B,
BCAT1, SYNPO, SLC8A1, TNRC6B, ANKRD49, PPP6R1, PCLO, NKAIN1, EEIG1, CORO2B, FBXO21, ECE2, RASSF1, PAPOLG, SREK1IP1, TET3, AKT2, ANXA4, DGCR8, DLGAP2, GPC6, ZC2HC1C, SCD, RAPGEF2, VPS26B,
TMEM63A, S100PBP, TAOK1, FNBP1, MOB3C, PRR3, RIMS4, LRRC10B, GPR68, RBM23, DCP2, JPH4, KDM2A, DCAF11, RFX7, CEP350, SENP5, RUSC2, SEL1L, CDKAL1, CAPN6, SLC6A6, CBX5, C6orf15, UBE3A,
C1orf52, FAM53C, ARHGDIA, CSNK1G3, GALNT10, CAPN5, MPPED2, MYD88, ELAPOR1, FBXW11, DNAH11, TRAF1, SEPTIN9, SMARCD2, PSD2, PIK3R1, PTPN7, FANCE, KCMF1, CCSER2, BCL11B, ZMYM3, YBX2, ALX4, FHDC1,
CORO6, ELL, HSPBP1, VCL, PIM1, ANP32E, RIPOR1, STAT3, SFXN2, PEG10, CERS2, CDH24, METTL9, PCYT1B, LENG8, NFASC, ZSWIM5, TOM1, PPP1R13L, SSC4D, SESN2, WNT1, CDHR1, SRSF1, FAM168B,
SPEG, SYT9, CELF3, PPP2R3A, SGSM2, PCDHGA6, PCDHGA7, PCDHGA4, PCDHGB5, PCDHGA5, PCDHGB3, PCDHGA10, PCDHGB2, ZFP14, PCDHGB7, PCDHGB1, PCDHGB4, PCDHGB6, PCDHGA1, PCDHGC4, PCDHGC5, ZFHX4, PCDHGA11, PCDHGA12, PCDHGA8,
PCDHGA2, PCDHGA9, PCDHGA3, RETREG2, PCDHGC3, GMIP, RNF122, GDF11, ORAI3, AGFG2, THTPA, OLFML2A, PDE11A, IQSEC2, DRG2, ATOSB, SHISA9, RAB5B, ZFYVE1, ARHGAP1, USB1, PPP1R9B, GLP1R, QRICH2, LRRC59,
UBALD1, SLC30A4, SNX33, BEGAIN, ZFHX2, IGF2BP1, DSEL, RYBP, ATOH8, TRAM2, SLC36A1, PGPEP1, RAPGEF1, MTHFR, FNDC5, RBM14, CAMKK1, CTNND1, ASIC1, POU2F2, TCTA, EFNB1, ZDHHC8, MYRIP, PHF21A,
FAM193B, SLAIN2, ALPK3, SDC3, ATG14, FLNA, PRKACA, RAB11FIP5, WNT4, ERF, KIF21B, DPYSL5, PLEKHG5, PLPP6, ANKRD52, HNRNPUL1, NUDT4, NECAB3, SERBP1, ZSWIM6, VANGL1, PEX26, ZFTA, CDR2L, PLEKHO2,
NCOR2, USF2, UBE2M, NRF1, SPNS2, ETNK2, NRGN, PICK1, RAB3B, ETS1, SOX13, TMLHE, PIP4K2B, PSKH1, PITPNM3, GIGYF1, NCS1, DCANP1, HOXC13, RAP1GAP2, LYPLA2, HTT, FBRS, SYT13, SLC25A1,
WIZ, CBL, WASF2, ATXN7L3B, SHC1, NALF2, SSPN, TCF4, RBFOX2, ARK2C, SEMA5A, KCNA1, WDTC1, ONECUT2, CHTF8, WBP1L, NR2C2, MAPK8IP3, TNS1, AMOT, SYT7, RTL5, CNP, LSM8, VAX1,
SORL1, ZDHHC9, SUSD6, CREB5, SNPH, ZNF618, CLIC5, GRIK3, GATAD2B, RBBP4, CRTC3, SOX12, MAPK1, RIMS3, MLH3
